K48-linked deubiquitinase activity (GO:1990380)
Homo sapiens, miEAA, GO Annotations indirect mature

microRNAs (564):
hsa-let-7a-5p, hsa-let-7b-5p, hsa-let-7c-5p, hsa-let-7d-5p, hsa-let-7e-5p, hsa-let-7f-5p, hsa-let-7g-5p, hsa-let-7i-5p, hsa-miR-101-3p, hsa-miR-101-5p, hsa-miR-103a-3p, hsa-miR-105-5p, hsa-miR-106a-5p, hsa-miR-106b-5p, hsa-miR-107, hsa-miR-10a-5p, hsa-miR-10b-5p, hsa-miR-1180-3p, hsa-miR-1193, hsa-miR-1229-3p, hsa-miR-1236-5p, hsa-miR-1237-3p, hsa-miR-1238-3p, hsa-miR-124-3p, hsa-miR-1247-3p,
hsa-miR-1250-3p, hsa-miR-1255b-2-3p, hsa-miR-125a-5p, hsa-miR-125b-2-3p, hsa-miR-125b-5p, hsa-miR-1260b, hsa-miR-1264, hsa-miR-127-5p, hsa-miR-1271-3p, hsa-miR-1273h-3p, hsa-miR-1277-5p, hsa-miR-1283, hsa-miR-1285-3p, hsa-miR-1288-5p, hsa-miR-1292-3p, hsa-miR-1294, hsa-miR-1297, hsa-miR-1298-3p, hsa-miR-1299, hsa-miR-1303, hsa-miR-1305, hsa-miR-130a-3p, hsa-miR-130b-3p, hsa-miR-130b-5p, hsa-miR-1321,
hsa-miR-1323, hsa-miR-134-5p, hsa-miR-140-5p, hsa-miR-142-3p, hsa-miR-144-3p, hsa-miR-1468-3p, hsa-miR-149-3p, hsa-miR-149-5p, hsa-miR-150-5p, hsa-miR-151a-3p, hsa-miR-153-5p, hsa-miR-154-5p, hsa-miR-155-3p, hsa-miR-15a-5p, hsa-miR-15b-5p, hsa-miR-16-5p, hsa-miR-17-5p, hsa-miR-181a-2-3p, hsa-miR-181a-5p, hsa-miR-183-5p, hsa-miR-186-3p, hsa-miR-186-5p, hsa-miR-1909-3p, hsa-miR-190a-3p, hsa-miR-1910-3p,
hsa-miR-192-5p, hsa-miR-193b-5p, hsa-miR-195-5p, hsa-miR-196a-5p, hsa-miR-196b-5p, hsa-miR-197-3p, hsa-miR-1976, hsa-miR-19a-3p, hsa-miR-19b-3p, hsa-miR-200c-5p, hsa-miR-202-3p, hsa-miR-203b-5p, hsa-miR-20a-5p, hsa-miR-20b-5p, hsa-miR-21-5p, hsa-miR-2115-3p, hsa-miR-2116-3p, hsa-miR-214-5p, hsa-miR-218-2-3p, hsa-miR-218-5p, hsa-miR-221-3p, hsa-miR-221-5p, hsa-miR-222-3p, hsa-miR-2392, hsa-miR-24-3p,
hsa-miR-25-3p, hsa-miR-26a-5p, hsa-miR-26b-5p, hsa-miR-28-5p, hsa-miR-298, hsa-miR-301a-3p, hsa-miR-301b-3p, hsa-miR-302a-3p, hsa-miR-302b-3p, hsa-miR-302c-3p, hsa-miR-302c-5p, hsa-miR-302d-3p, hsa-miR-302e, hsa-miR-30b-5p, hsa-miR-30c-1-3p, hsa-miR-30c-2-3p, hsa-miR-3116, hsa-miR-3118, hsa-miR-3120-3p, hsa-miR-3122, hsa-miR-3126-3p, hsa-miR-3139, hsa-miR-3145-3p, hsa-miR-3147, hsa-miR-3148,
hsa-miR-3151-3p, hsa-miR-3154, hsa-miR-3156-5p, hsa-miR-3160-3p, hsa-miR-3160-5p, hsa-miR-3163, hsa-miR-3164, hsa-miR-3170, hsa-miR-3174, hsa-miR-3185, hsa-miR-3187-3p, hsa-miR-3187-5p, hsa-miR-3190-3p, hsa-miR-3190-5p, hsa-miR-32-5p, hsa-miR-3202, hsa-miR-320a-3p, hsa-miR-320b, hsa-miR-320c, hsa-miR-320d, hsa-miR-324-5p, hsa-miR-328-3p, hsa-miR-329-3p, hsa-miR-329-5p, hsa-miR-330-3p,
hsa-miR-335-5p, hsa-miR-339-5p, hsa-miR-33a-3p, hsa-miR-342-5p, hsa-miR-34a-5p, hsa-miR-3606-3p, hsa-miR-3606-5p, hsa-miR-361-5p, hsa-miR-3612, hsa-miR-3614-3p, hsa-miR-362-3p, hsa-miR-3622a-3p, hsa-miR-3622b-3p, hsa-miR-363-3p, hsa-miR-3658, hsa-miR-3663-5p, hsa-miR-3666, hsa-miR-367-3p, hsa-miR-3671, hsa-miR-3672, hsa-miR-3675-3p, hsa-miR-3678-3p, hsa-miR-3681-5p, hsa-miR-3689d, hsa-miR-369-3p,
hsa-miR-3691-3p, hsa-miR-3692-5p, hsa-miR-3714, hsa-miR-371a-5p, hsa-miR-371b-5p, hsa-miR-372-3p, hsa-miR-372-5p, hsa-miR-373-3p, hsa-miR-373-5p, hsa-miR-374a-5p, hsa-miR-374b-5p, hsa-miR-374c-5p, hsa-miR-375-3p, hsa-miR-377-3p, hsa-miR-377-5p, hsa-miR-378j, hsa-miR-382-5p, hsa-miR-383-3p, hsa-miR-383-5p, hsa-miR-3913-5p, hsa-miR-3926, hsa-miR-3927-3p, hsa-miR-3928-5p, hsa-miR-3929, hsa-miR-3941,
hsa-miR-3942-3p, hsa-miR-3973, hsa-miR-3978, hsa-miR-409-3p, hsa-miR-411-5p, hsa-miR-412-3p, hsa-miR-424-5p, hsa-miR-4252, hsa-miR-4263, hsa-miR-4279, hsa-miR-4282, hsa-miR-4284, hsa-miR-4295, hsa-miR-4310, hsa-miR-4312, hsa-miR-4316, hsa-miR-4319, hsa-miR-4421, hsa-miR-4425, hsa-miR-4429, hsa-miR-4433a-3p, hsa-miR-4433b-3p, hsa-miR-4434, hsa-miR-4435, hsa-miR-4436b-5p,
hsa-miR-4438, hsa-miR-4442, hsa-miR-4443, hsa-miR-4455, hsa-miR-4457, hsa-miR-4458, hsa-miR-4460, hsa-miR-4465, hsa-miR-4475, hsa-miR-4478, hsa-miR-4499, hsa-miR-449c-3p, hsa-miR-4500, hsa-miR-450a-1-3p, hsa-miR-450b-3p, hsa-miR-4510, hsa-miR-4514, hsa-miR-4516, hsa-miR-4524a-3p, hsa-miR-4524b-3p, hsa-miR-4528, hsa-miR-4531, hsa-miR-4533, hsa-miR-4537, hsa-miR-454-3p,
hsa-miR-4540, hsa-miR-455-3p, hsa-miR-4633-3p, hsa-miR-4650-3p, hsa-miR-4651, hsa-miR-4659a-3p, hsa-miR-4659b-3p, hsa-miR-4663, hsa-miR-4668-3p, hsa-miR-4668-5p, hsa-miR-4670-3p, hsa-miR-4671-3p, hsa-miR-4676-5p, hsa-miR-4680-3p, hsa-miR-4684-5p, hsa-miR-4692, hsa-miR-4693-3p, hsa-miR-4698, hsa-miR-4700-3p, hsa-miR-4701-5p, hsa-miR-4711-3p, hsa-miR-4712-3p, hsa-miR-4713-5p, hsa-miR-4716-5p, hsa-miR-4722-3p,
hsa-miR-4727-3p, hsa-miR-4728-3p, hsa-miR-4728-5p, hsa-miR-4731-5p, hsa-miR-4732-3p, hsa-miR-4733-5p, hsa-miR-4735-5p, hsa-miR-4739, hsa-miR-4740-3p, hsa-miR-4753-3p, hsa-miR-4755-3p, hsa-miR-4756-5p, hsa-miR-4760-5p, hsa-miR-4764-5p, hsa-miR-4765, hsa-miR-4768-3p, hsa-miR-4769-3p, hsa-miR-4772-5p, hsa-miR-4778-3p, hsa-miR-4781-3p, hsa-miR-4782-5p, hsa-miR-4786-5p, hsa-miR-4789-3p, hsa-miR-4789-5p, hsa-miR-4793-3p,
hsa-miR-4799-5p, hsa-miR-4802-3p, hsa-miR-483-5p, hsa-miR-484, hsa-miR-494-3p, hsa-miR-497-5p, hsa-miR-498-5p, hsa-miR-5002-5p, hsa-miR-500a-3p, hsa-miR-500a-5p, hsa-miR-5011-5p, hsa-miR-505-3p, hsa-miR-508-5p, hsa-miR-5089-5p, hsa-miR-510-3p, hsa-miR-5100, hsa-miR-512-3p, hsa-miR-513a-3p, hsa-miR-513b-3p, hsa-miR-513b-5p, hsa-miR-513c-3p, hsa-miR-516b-5p, hsa-miR-5189-5p, hsa-miR-519d-3p, hsa-miR-520a-3p,
hsa-miR-520a-5p, hsa-miR-520b-3p, hsa-miR-520c-3p, hsa-miR-520d-3p, hsa-miR-520e-3p, hsa-miR-520f-3p, hsa-miR-520g-3p, hsa-miR-520h, hsa-miR-526b-3p, hsa-miR-532-3p, hsa-miR-539-3p, hsa-miR-541-3p, hsa-miR-541-5p, hsa-miR-544b, hsa-miR-545-3p, hsa-miR-548a-5p, hsa-miR-548ab, hsa-miR-548ad-5p, hsa-miR-548ae-5p, hsa-miR-548aj-5p, hsa-miR-548ak, hsa-miR-548am-5p, hsa-miR-548ap-5p, hsa-miR-548aq-5p, hsa-miR-548ar-5p,
hsa-miR-548as-5p, hsa-miR-548au-5p, hsa-miR-548av-5p, hsa-miR-548aw, hsa-miR-548ay-5p, hsa-miR-548az-5p, hsa-miR-548b-5p, hsa-miR-548bb-5p, hsa-miR-548c-3p, hsa-miR-548c-5p, hsa-miR-548d-5p, hsa-miR-548e-5p, hsa-miR-548f-5p, hsa-miR-548g-5p, hsa-miR-548h-5p, hsa-miR-548i, hsa-miR-548j-5p, hsa-miR-548k, hsa-miR-548l, hsa-miR-548n, hsa-miR-548o-3p, hsa-miR-548o-5p, hsa-miR-548s, hsa-miR-548t-5p, hsa-miR-548w,
hsa-miR-548x-5p, hsa-miR-548y, hsa-miR-550a-3-5p, hsa-miR-550a-3p, hsa-miR-550a-5p, hsa-miR-550b-2-5p, hsa-miR-551b-5p, hsa-miR-552-5p, hsa-miR-5580-3p, hsa-miR-5580-5p, hsa-miR-5582-3p, hsa-miR-5584-5p, hsa-miR-5589-5p, hsa-miR-559, hsa-miR-5692b, hsa-miR-5692c, hsa-miR-5694, hsa-miR-5699-3p, hsa-miR-5703, hsa-miR-5706, hsa-miR-5708, hsa-miR-575, hsa-miR-576-5p, hsa-miR-582-5p, hsa-miR-583,
hsa-miR-587, hsa-miR-588, hsa-miR-593-3p, hsa-miR-603, hsa-miR-607, hsa-miR-6072, hsa-miR-6073, hsa-miR-6077, hsa-miR-6078, hsa-miR-6079, hsa-miR-608, hsa-miR-6080, hsa-miR-6086, hsa-miR-612, hsa-miR-6124, hsa-miR-6127, hsa-miR-6128, hsa-miR-6129, hsa-miR-6130, hsa-miR-6131, hsa-miR-6132, hsa-miR-6133, hsa-miR-6134, hsa-miR-615-3p, hsa-miR-616-5p,
hsa-miR-619-5p, hsa-miR-627-5p, hsa-miR-638, hsa-miR-640, hsa-miR-642a-3p, hsa-miR-642b-3p, hsa-miR-643, hsa-miR-6499-3p, hsa-miR-650, hsa-miR-6500-5p, hsa-miR-6504-3p, hsa-miR-6506-5p, hsa-miR-6507-3p, hsa-miR-6509-3p, hsa-miR-6511a-5p, hsa-miR-6512-3p, hsa-miR-6513-3p, hsa-miR-6513-5p, hsa-miR-6514-3p, hsa-miR-6516-5p, hsa-miR-654-5p, hsa-miR-655-3p, hsa-miR-658, hsa-miR-661, hsa-miR-664b-5p,
hsa-miR-670-3p, hsa-miR-670-5p, hsa-miR-6718-5p, hsa-miR-6720-5p, hsa-miR-6721-5p, hsa-miR-6722-3p, hsa-miR-6727-3p, hsa-miR-6728-5p, hsa-miR-6732-3p, hsa-miR-6733-3p, hsa-miR-6741-5p, hsa-miR-6747-3p, hsa-miR-6754-3p, hsa-miR-6756-5p, hsa-miR-6759-3p, hsa-miR-676-5p, hsa-miR-6760-5p, hsa-miR-6765-3p, hsa-miR-6766-5p, hsa-miR-6768-5p, hsa-miR-6770-5p, hsa-miR-6771-3p, hsa-miR-6776-5p, hsa-miR-6778-3p, hsa-miR-6782-5p,
hsa-miR-6785-5p, hsa-miR-6788-5p, hsa-miR-6799-5p, hsa-miR-6804-5p, hsa-miR-6806-3p, hsa-miR-6807-5p, hsa-miR-6811-3p, hsa-miR-6817-5p, hsa-miR-6818-3p, hsa-miR-6818-5p, hsa-miR-6820-3p, hsa-miR-6823-5p, hsa-miR-6831-5p, hsa-miR-6832-5p, hsa-miR-6836-5p, hsa-miR-6838-3p, hsa-miR-6838-5p, hsa-miR-6839-5p, hsa-miR-6840-3p, hsa-miR-6843-3p, hsa-miR-6847-3p, hsa-miR-6848-3p, hsa-miR-6849-3p, hsa-miR-6849-5p, hsa-miR-6851-3p,
hsa-miR-6851-5p, hsa-miR-6855-5p, hsa-miR-6858-3p, hsa-miR-6860, hsa-miR-6864-3p, hsa-miR-6866-5p, hsa-miR-6873-5p, hsa-miR-6874-5p, hsa-miR-6875-3p, hsa-miR-6878-5p, hsa-miR-6880-5p, hsa-miR-6882-5p, hsa-miR-6883-5p, hsa-miR-6890-5p, hsa-miR-6891-3p, hsa-miR-6892-5p, hsa-miR-6895-3p, hsa-miR-7-5p, hsa-miR-708-5p, hsa-miR-7106-5p, hsa-miR-7151-3p, hsa-miR-7157-5p, hsa-miR-7160-5p, hsa-miR-7161-3p, hsa-miR-7162-3p,
hsa-miR-7515, hsa-miR-766-3p, hsa-miR-767-5p, hsa-miR-769-3p, hsa-miR-769-5p, hsa-miR-7703, hsa-miR-7846-3p, hsa-miR-7847-3p, hsa-miR-7850-5p, hsa-miR-7853-5p, hsa-miR-7854-3p, hsa-miR-7977, hsa-miR-8054, hsa-miR-8061, hsa-miR-8062, hsa-miR-8063, hsa-miR-8069, hsa-miR-8073, hsa-miR-8077, hsa-miR-8086, hsa-miR-8485, hsa-miR-873-3p, hsa-miR-875-3p, hsa-miR-877-3p, hsa-miR-877-5p,
hsa-miR-885-3p, hsa-miR-887-5p, hsa-miR-888-5p, hsa-miR-9-3p, hsa-miR-921, hsa-miR-924, hsa-miR-92a-3p, hsa-miR-92b-3p, hsa-miR-93-5p, hsa-miR-935, hsa-miR-939-3p, hsa-miR-95-5p, hsa-miR-9500, hsa-miR-98-5p
